# normocytic anemia

Organism: Homo sapiens
Source: DISEASES (Jensen lab), knowledge channel; confidence from 1 to 5

An anemia that is characterized by circulating red blood cells that are the same size and have a normal red color and a mean corpuscular volume (MCV) between 80 and 100 fL.

Genes annotated directly: confidence 4, UniProtKB-KW (33):
CD59 GCLC AMMECR1 SLC2A1 RHAG KCNE5 HBA1 EPB41 ADA HBA2 BPGM VPS4A PIEZO1 HK1 KCNN4 GSR HBB G6PD ALDOA ATP11C GSS CPOX LPIN2 HEATR3 ACSL4
SLC19A1 AK1 TPI1 PGK1 RPL35 RPS15A GPI RPL18

Genes annotated directly: confidence 5, MedlinePlus | confidence 4, UniProtKB-KW (50):
RPL11 FANCC RAD51 RAD51C SLX4 RPS17 FANCG RPS29 MAD2L2 FANCL ANK1 FANCA SLC4A1 UBE2T RPL26 FANCF EPB42 ERCC4 SPTB FANCE RFWD3 RPL27 TSR2 RPS7 RPS19
RPL35A FANCD2 RACGAP1 BRCA2 RPS10 BRCA1 BRIP1 GATA1 SPTA1 RPS24 FANCB PKLR RPS28 RPS26 RPS27 KIF23 CDIN1 RPL15 CDAN1 SEC23B FANCI KLF1 XRCC2 RPL5 PALB2

Genes annotated directly: confidence 5, MedlinePlus (6):
RPS27A FAAP100 RPL36 RPL31 RPS15 FANCM

Further genes annotated to more specific terms (19):
- ABCB7 (ATP binding cassette subfamily B member 7)
- ALAS2 (5'-aminolevulinate synthase 2)
- ATRX (ATRX chromatin remodeler)
- C1GALT1C1 (C1GALT1 specific chaperone 1)
- C3 (complement C3)
- CD46 (CD46 molecule)
- CFB (complement factor B)
- CFH (complement factor H)
- CFHR1 (complement factor H related 1)
- CFHR3 (complement factor H related 3)
- CFHR5 (complement factor H related 5)
- CFI (complement factor I)
- DGKE (diacylglycerol kinase epsilon)
- LBR (lamin B receptor)
- PIGA (phosphatidylinositol glycan anchor biosynthesis class A)
- PIGT (phosphatidylinositol glycan anchor biosynthesis class T)
- SLC40A1 (solute carrier family 40 member 1)
- THBD (thrombomodulin)
- TRNT1 (tRNA nucleotidyl transferase 1)

Identifier: DOID:720
Synonyms: Normocytic normochromic anemia
Parent terms: is a anemia
Child terms with annotated genes: aplastic anemia (52); hemolytic anemia (57)
